Organism: Homo sapiens
Source: miEAA, TransmiR Transcription factors precursor

microRNAs (1163):
hsa-let-7a-1, hsa-let-7a-2, hsa-let-7c, hsa-let-7d, hsa-let-7f-1, hsa-let-7f-2, hsa-let-7g, hsa-let-7i, hsa-mir-1-1, hsa-mir-100, hsa-mir-101-1, hsa-mir-101-2, hsa-mir-10392, hsa-mir-10393, hsa-mir-10394, hsa-mir-10396a, hsa-mir-10397, hsa-mir-10398, hsa-mir-10399, hsa-mir-103a-1, hsa-mir-103a-2, hsa-mir-10400, hsa-mir-10522, hsa-mir-10523, hsa-mir-10525,
hsa-mir-10526, hsa-mir-107, hsa-mir-10a, hsa-mir-11181, hsa-mir-11399, hsa-mir-11401, hsa-mir-1178, hsa-mir-1179, hsa-mir-1180, hsa-mir-1181, hsa-mir-1182, hsa-mir-1183, hsa-mir-1184-1, hsa-mir-1184-2, hsa-mir-1184-3, hsa-mir-1199, hsa-mir-1200, hsa-mir-1207, hsa-mir-12114, hsa-mir-12115, hsa-mir-12117, hsa-mir-12118, hsa-mir-12119, hsa-mir-12122, hsa-mir-12124,
hsa-mir-12127, hsa-mir-12130, hsa-mir-12132, hsa-mir-12133, hsa-mir-12135, hsa-mir-12136, hsa-mir-122, hsa-mir-1224, hsa-mir-1225, hsa-mir-1226, hsa-mir-1227, hsa-mir-1228, hsa-mir-1229, hsa-mir-1231, hsa-mir-1233-1, hsa-mir-1233-2, hsa-mir-1234, hsa-mir-1236, hsa-mir-1237, hsa-mir-1238, hsa-mir-124-3, hsa-mir-1243, hsa-mir-1244-1, hsa-mir-1245a, hsa-mir-1245b,
hsa-mir-1247, hsa-mir-1248, hsa-mir-1249, hsa-mir-1250, hsa-mir-1252, hsa-mir-1253, hsa-mir-1255a, hsa-mir-1255b-2, hsa-mir-1257, hsa-mir-1258, hsa-mir-125b-1, hsa-mir-125b-2, hsa-mir-126, hsa-mir-1260b, hsa-mir-1262, hsa-mir-1264, hsa-mir-1267, hsa-mir-1268a, hsa-mir-1268b, hsa-mir-1271, hsa-mir-1272, hsa-mir-1273c, hsa-mir-1276, hsa-mir-1277, hsa-mir-1278,
hsa-mir-128-1, hsa-mir-128-2, hsa-mir-1281, hsa-mir-1282, hsa-mir-1284, hsa-mir-1285-1, hsa-mir-1286, hsa-mir-1287, hsa-mir-1288, hsa-mir-1289-2, hsa-mir-129-1, hsa-mir-129-2, hsa-mir-1290, hsa-mir-1291, hsa-mir-1293, hsa-mir-1294, hsa-mir-1296, hsa-mir-1298, hsa-mir-1301, hsa-mir-1302-10, hsa-mir-1302-11, hsa-mir-1302-2, hsa-mir-1302-3, hsa-mir-1302-5, hsa-mir-1302-7,
hsa-mir-1302-8, hsa-mir-1302-9, hsa-mir-1303, hsa-mir-1304, hsa-mir-1306, hsa-mir-1307, hsa-mir-130a, hsa-mir-130b, hsa-mir-132, hsa-mir-1322, hsa-mir-1323, hsa-mir-133a-2, hsa-mir-1343, hsa-mir-137, hsa-mir-138-1, hsa-mir-139, hsa-mir-140, hsa-mir-141, hsa-mir-145, hsa-mir-1469, hsa-mir-146b, hsa-mir-1470, hsa-mir-147b, hsa-mir-148a, hsa-mir-148b,
hsa-mir-149, hsa-mir-150, hsa-mir-151a, hsa-mir-151b, hsa-mir-152, hsa-mir-153-1, hsa-mir-153-2, hsa-mir-1537, hsa-mir-1538, hsa-mir-1539, hsa-mir-154, hsa-mir-155, hsa-mir-15a, hsa-mir-15b, hsa-mir-16-1, hsa-mir-16-2, hsa-mir-17, hsa-mir-181a-2, hsa-mir-181b-2, hsa-mir-181c, hsa-mir-181d, hsa-mir-1825, hsa-mir-183, hsa-mir-184, hsa-mir-1843,
hsa-mir-185, hsa-mir-186, hsa-mir-187, hsa-mir-188, hsa-mir-18a, hsa-mir-1908, hsa-mir-1909, hsa-mir-191, hsa-mir-1910, hsa-mir-1911, hsa-mir-1912, hsa-mir-1913, hsa-mir-1914, hsa-mir-1915, hsa-mir-192, hsa-mir-193a, hsa-mir-193b, hsa-mir-194-2, hsa-mir-195, hsa-mir-196a-1, hsa-mir-196a-2, hsa-mir-196b, hsa-mir-197, hsa-mir-1976, hsa-mir-199a-1,
hsa-mir-199a-2, hsa-mir-19a, hsa-mir-19b-1, hsa-mir-200c, hsa-mir-202, hsa-mir-203a, hsa-mir-20a, hsa-mir-21, hsa-mir-210, hsa-mir-211, hsa-mir-2110, hsa-mir-2116, hsa-mir-212, hsa-mir-214, hsa-mir-218-1, hsa-mir-218-2, hsa-mir-219a-1, hsa-mir-22, hsa-mir-221, hsa-mir-222, hsa-mir-224, hsa-mir-2277, hsa-mir-2278, hsa-mir-2355, hsa-mir-23a,
hsa-mir-23b, hsa-mir-24-1, hsa-mir-24-2, hsa-mir-2467, hsa-mir-2681, hsa-mir-2682, hsa-mir-26a-1, hsa-mir-26b, hsa-mir-27a, hsa-mir-27b, hsa-mir-28, hsa-mir-2861, hsa-mir-2909, hsa-mir-296, hsa-mir-298, hsa-mir-29b-2, hsa-mir-29c, hsa-mir-301b, hsa-mir-3064, hsa-mir-3065, hsa-mir-3074, hsa-mir-30c-1, hsa-mir-30e, hsa-mir-31, hsa-mir-3115,
hsa-mir-3116-1, hsa-mir-3116-2, hsa-mir-3120, hsa-mir-3121, hsa-mir-3122, hsa-mir-3124, hsa-mir-3125, hsa-mir-3126, hsa-mir-3127, hsa-mir-3128, hsa-mir-3130-1, hsa-mir-3130-2, hsa-mir-3131, hsa-mir-3132, hsa-mir-3133, hsa-mir-3134, hsa-mir-3135a, hsa-mir-3136, hsa-mir-3137, hsa-mir-3139, hsa-mir-3140, hsa-mir-3146, hsa-mir-3148, hsa-mir-3150a, hsa-mir-3150b,
hsa-mir-3151, hsa-mir-3153, hsa-mir-3155a, hsa-mir-3155b, hsa-mir-3157, hsa-mir-3158-1, hsa-mir-3158-2, hsa-mir-3160-1, hsa-mir-3161, hsa-mir-3162, hsa-mir-3164, hsa-mir-3165, hsa-mir-3167, hsa-mir-3170, hsa-mir-3173, hsa-mir-3175, hsa-mir-3176, hsa-mir-3177, hsa-mir-3179-1, hsa-mir-3179-2, hsa-mir-3179-3, hsa-mir-3179-4, hsa-mir-3180-1, hsa-mir-3180-2, hsa-mir-3180-3,
hsa-mir-3180-4, hsa-mir-3180-5, hsa-mir-3182, hsa-mir-3183, hsa-mir-3184, hsa-mir-3185, hsa-mir-3188, hsa-mir-3189, hsa-mir-3190, hsa-mir-3191, hsa-mir-3193, hsa-mir-3194, hsa-mir-3196, hsa-mir-3197, hsa-mir-3198-1, hsa-mir-3198-2, hsa-mir-3199-1, hsa-mir-3199-2, hsa-mir-32, hsa-mir-3200, hsa-mir-3201, hsa-mir-3202-1, hsa-mir-320b-2, hsa-mir-320e, hsa-mir-324,
hsa-mir-326, hsa-mir-330, hsa-mir-335, hsa-mir-338, hsa-mir-339, hsa-mir-33a, hsa-mir-340, hsa-mir-342, hsa-mir-345, hsa-mir-34a, hsa-mir-34b, hsa-mir-34c, hsa-mir-3529, hsa-mir-3605, hsa-mir-3609, hsa-mir-3610, hsa-mir-3611, hsa-mir-3613, hsa-mir-3614, hsa-mir-3615, hsa-mir-3616, hsa-mir-3618, hsa-mir-362, hsa-mir-3620, hsa-mir-3622a,
hsa-mir-3622b, hsa-mir-3646, hsa-mir-3648-2, hsa-mir-3649, hsa-mir-3651, hsa-mir-3652, hsa-mir-3654, hsa-mir-3657, hsa-mir-3658, hsa-mir-3659, hsa-mir-365a, hsa-mir-3661, hsa-mir-3662, hsa-mir-3663, hsa-mir-3664, hsa-mir-3665, hsa-mir-3666, hsa-mir-3671, hsa-mir-3675, hsa-mir-3678, hsa-mir-3679, hsa-mir-3680-1, hsa-mir-3680-2, hsa-mir-3684, hsa-mir-3686,
hsa-mir-3688-2, hsa-mir-369, hsa-mir-3691, hsa-mir-3692, hsa-mir-370, hsa-mir-3714, hsa-mir-374a, hsa-mir-374b, hsa-mir-375, hsa-mir-378a, hsa-mir-378d-2, hsa-mir-378h, hsa-mir-378i, hsa-mir-378j, hsa-mir-383, hsa-mir-3907, hsa-mir-3908, hsa-mir-3909, hsa-mir-3911, hsa-mir-3912, hsa-mir-3913-1, hsa-mir-3913-2, hsa-mir-3914-2, hsa-mir-3916, hsa-mir-3917,
hsa-mir-3922, hsa-mir-3925, hsa-mir-3926-1, hsa-mir-3926-2, hsa-mir-3928, hsa-mir-3929, hsa-mir-3936, hsa-mir-3938, hsa-mir-3939, hsa-mir-3940, hsa-mir-3941, hsa-mir-3942, hsa-mir-3943, hsa-mir-3960, hsa-mir-3972, hsa-mir-3975, hsa-mir-409, hsa-mir-410, hsa-mir-412, hsa-mir-421, hsa-mir-423, hsa-mir-425, hsa-mir-4251, hsa-mir-4252, hsa-mir-4253,
hsa-mir-4254, hsa-mir-4256, hsa-mir-4257, hsa-mir-4258, hsa-mir-4260, hsa-mir-4261, hsa-mir-4263, hsa-mir-4266, hsa-mir-4267, hsa-mir-4268, hsa-mir-4274, hsa-mir-4278, hsa-mir-4280, hsa-mir-4281, hsa-mir-4285, hsa-mir-4287, hsa-mir-4290, hsa-mir-4291, hsa-mir-4292, hsa-mir-4293, hsa-mir-4295, hsa-mir-4296, hsa-mir-4298, hsa-mir-4299, hsa-mir-4301,
hsa-mir-4306, hsa-mir-4307, hsa-mir-4308, hsa-mir-4310, hsa-mir-4315-1, hsa-mir-4315-2, hsa-mir-4316, hsa-mir-4317, hsa-mir-4319, hsa-mir-4320, hsa-mir-4322, hsa-mir-4323, hsa-mir-4324, hsa-mir-4326, hsa-mir-4329, hsa-mir-4420, hsa-mir-4421, hsa-mir-4423, hsa-mir-4424, hsa-mir-4427, hsa-mir-4428, hsa-mir-4433a, hsa-mir-4434, hsa-mir-4435-2, hsa-mir-4436a,
hsa-mir-4436b-1, hsa-mir-4438, hsa-mir-4439, hsa-mir-4440, hsa-mir-4441, hsa-mir-4442, hsa-mir-4443, hsa-mir-4444-1, hsa-mir-4446, hsa-mir-4447, hsa-mir-4448, hsa-mir-4450, hsa-mir-4451, hsa-mir-4460, hsa-mir-4466, hsa-mir-4467, hsa-mir-4469, hsa-mir-4470, hsa-mir-4473, hsa-mir-4474, hsa-mir-4476, hsa-mir-4477a, hsa-mir-4477b, hsa-mir-4478, hsa-mir-4479,
hsa-mir-448, hsa-mir-4480, hsa-mir-4481, hsa-mir-4483, hsa-mir-4485, hsa-mir-4486, hsa-mir-4488, hsa-mir-4489, hsa-mir-4492, hsa-mir-4495, hsa-mir-4496, hsa-mir-4498, hsa-mir-449a, hsa-mir-449b, hsa-mir-449c, hsa-mir-4500, hsa-mir-4503, hsa-mir-4504, hsa-mir-4505, hsa-mir-4506, hsa-mir-4511, hsa-mir-4512, hsa-mir-4513, hsa-mir-4515, hsa-mir-4517,
hsa-mir-4519, hsa-mir-452, hsa-mir-4520-1, hsa-mir-4520-2, hsa-mir-4521, hsa-mir-4522, hsa-mir-4523, hsa-mir-4525, hsa-mir-4526, hsa-mir-4527, hsa-mir-4528, hsa-mir-4529, hsa-mir-4530, hsa-mir-4531, hsa-mir-4533, hsa-mir-4534, hsa-mir-4535, hsa-mir-4536-2, hsa-mir-4540, hsa-mir-455, hsa-mir-4632, hsa-mir-4633, hsa-mir-4634, hsa-mir-4636, hsa-mir-4637,
hsa-mir-4639, hsa-mir-4640, hsa-mir-4642, hsa-mir-4643, hsa-mir-4644, hsa-mir-4645, hsa-mir-4646, hsa-mir-4647, hsa-mir-4648, hsa-mir-4649, hsa-mir-4651, hsa-mir-4652, hsa-mir-4653, hsa-mir-4654, hsa-mir-4655, hsa-mir-4656, hsa-mir-4657, hsa-mir-4658, hsa-mir-4659a, hsa-mir-4660, hsa-mir-4663, hsa-mir-4664, hsa-mir-4666a, hsa-mir-4666b, hsa-mir-4667,
hsa-mir-4668, hsa-mir-4669, hsa-mir-4671, hsa-mir-4672, hsa-mir-4673, hsa-mir-4674, hsa-mir-4676, hsa-mir-4677, hsa-mir-4678, hsa-mir-4680, hsa-mir-4681, hsa-mir-4683, hsa-mir-4684, hsa-mir-4685, hsa-mir-4686, hsa-mir-4687, hsa-mir-4688, hsa-mir-4690, hsa-mir-4695, hsa-mir-4697, hsa-mir-4698, hsa-mir-4701, hsa-mir-4705, hsa-mir-4706, hsa-mir-4710,
hsa-mir-4711, hsa-mir-4712, hsa-mir-4713, hsa-mir-4714, hsa-mir-4715, hsa-mir-4720, hsa-mir-4721, hsa-mir-4722, hsa-mir-4723, hsa-mir-4724, hsa-mir-4727, hsa-mir-4728, hsa-mir-4729, hsa-mir-4730, hsa-mir-4731, hsa-mir-4733, hsa-mir-4735, hsa-mir-4736, hsa-mir-4737, hsa-mir-4739, hsa-mir-4740, hsa-mir-4741, hsa-mir-4742, hsa-mir-4743, hsa-mir-4744,
hsa-mir-4745, hsa-mir-4748, hsa-mir-4750, hsa-mir-4753, hsa-mir-4754, hsa-mir-4755, hsa-mir-4756, hsa-mir-4757, hsa-mir-4758, hsa-mir-4760, hsa-mir-4761, hsa-mir-4762, hsa-mir-4764, hsa-mir-4765, hsa-mir-4766, hsa-mir-4767, hsa-mir-4768, hsa-mir-4769, hsa-mir-4771-1, hsa-mir-4771-2, hsa-mir-4774, hsa-mir-4775, hsa-mir-4777, hsa-mir-4779, hsa-mir-4781,
hsa-mir-4782, hsa-mir-4783, hsa-mir-4784, hsa-mir-4785, hsa-mir-4787, hsa-mir-4793, hsa-mir-4794, hsa-mir-4795, hsa-mir-4798, hsa-mir-4799, hsa-mir-4801, hsa-mir-4802, hsa-mir-4804, hsa-mir-483, hsa-mir-484, hsa-mir-486-1, hsa-mir-489, hsa-mir-496, hsa-mir-497, hsa-mir-498, hsa-mir-4999, hsa-mir-499a, hsa-mir-5000, hsa-mir-5001, hsa-mir-5003,
hsa-mir-5004, hsa-mir-5006, hsa-mir-5008, hsa-mir-5009, hsa-mir-500a, hsa-mir-500b, hsa-mir-501, hsa-mir-5010, hsa-mir-502, hsa-mir-504, hsa-mir-5047, hsa-mir-505, hsa-mir-5087, hsa-mir-5088, hsa-mir-5089, hsa-mir-5090, hsa-mir-5091, hsa-mir-5092, hsa-mir-5093, hsa-mir-5094, hsa-mir-511, hsa-mir-517a, hsa-mir-5187, hsa-mir-5188, hsa-mir-5189,
hsa-mir-518c, hsa-mir-5190, hsa-mir-5191, hsa-mir-5192, hsa-mir-5194, hsa-mir-5196, hsa-mir-519d, hsa-mir-520c, hsa-mir-520e, hsa-mir-521-1, hsa-mir-522, hsa-mir-524, hsa-mir-532, hsa-mir-541, hsa-mir-544b, hsa-mir-545, hsa-mir-548a-3, hsa-mir-548aa-2, hsa-mir-548ac, hsa-mir-548ah, hsa-mir-548ak, hsa-mir-548al, hsa-mir-548am, hsa-mir-548ao, hsa-mir-548aq,
hsa-mir-548ar, hsa-mir-548at, hsa-mir-548au, hsa-mir-548av, hsa-mir-548ax, hsa-mir-548ay, hsa-mir-548b, hsa-mir-548bb, hsa-mir-548c, hsa-mir-548d-2, hsa-mir-548e, hsa-mir-548f-1, hsa-mir-548f-2, hsa-mir-548f-3, hsa-mir-548h-2, hsa-mir-548h-5, hsa-mir-548j, hsa-mir-548k, hsa-mir-548l, hsa-mir-548n, hsa-mir-548o-2, hsa-mir-548q, hsa-mir-548s, hsa-mir-548u, hsa-mir-548v,
hsa-mir-548w, hsa-mir-548x-2, hsa-mir-550a-1, hsa-mir-550a-2, hsa-mir-550a-3, hsa-mir-551a, hsa-mir-551b, hsa-mir-553, hsa-mir-554, hsa-mir-555, hsa-mir-556, hsa-mir-5571, hsa-mir-5579, hsa-mir-558, hsa-mir-5581, hsa-mir-5582, hsa-mir-5583-2, hsa-mir-5584, hsa-mir-5585, hsa-mir-5586, hsa-mir-5587, hsa-mir-5588, hsa-mir-559, hsa-mir-5590, hsa-mir-5591,
hsa-mir-561, hsa-mir-564, hsa-mir-567, hsa-mir-568, hsa-mir-5680, hsa-mir-5684, hsa-mir-5685, hsa-mir-5687, hsa-mir-5688, hsa-mir-5689, hsa-mir-569, hsa-mir-5690, hsa-mir-5691, hsa-mir-5692c-2, hsa-mir-5695, hsa-mir-5696, hsa-mir-5697, hsa-mir-5698, hsa-mir-5703, hsa-mir-5704, hsa-mir-5707, hsa-mir-5708, hsa-mir-575, hsa-mir-576, hsa-mir-577,
hsa-mir-578, hsa-mir-5787, hsa-mir-580, hsa-mir-581, hsa-mir-582, hsa-mir-583, hsa-mir-585, hsa-mir-586, hsa-mir-588, hsa-mir-591, hsa-mir-592, hsa-mir-593, hsa-mir-595, hsa-mir-597, hsa-mir-598, hsa-mir-600, hsa-mir-601, hsa-mir-602, hsa-mir-603, hsa-mir-604, hsa-mir-605, hsa-mir-6068, hsa-mir-6069, hsa-mir-607, hsa-mir-6070,
hsa-mir-6072, hsa-mir-6075, hsa-mir-6077, hsa-mir-6079, hsa-mir-608, hsa-mir-6080, hsa-mir-6081, hsa-mir-6082, hsa-mir-6084, hsa-mir-6089-1, hsa-mir-6089-2, hsa-mir-609, hsa-mir-6090, hsa-mir-611, hsa-mir-6124, hsa-mir-6125, hsa-mir-6126, hsa-mir-6127, hsa-mir-6129, hsa-mir-6131, hsa-mir-6132, hsa-mir-614, hsa-mir-615, hsa-mir-616, hsa-mir-6165,
hsa-mir-617, hsa-mir-618, hsa-mir-620, hsa-mir-621, hsa-mir-622, hsa-mir-623, hsa-mir-624, hsa-mir-625, hsa-mir-626, hsa-mir-628, hsa-mir-629, hsa-mir-630, hsa-mir-632, hsa-mir-634, hsa-mir-635, hsa-mir-636, hsa-mir-637, hsa-mir-638, hsa-mir-639, hsa-mir-640, hsa-mir-641, hsa-mir-642b, hsa-mir-644a, hsa-mir-646, hsa-mir-647,
hsa-mir-648, hsa-mir-6499, hsa-mir-6500, hsa-mir-6501, hsa-mir-6504, hsa-mir-6505, hsa-mir-6506, hsa-mir-6507, hsa-mir-6508, hsa-mir-6509, hsa-mir-6510, hsa-mir-6511a-1, hsa-mir-6511a-2, hsa-mir-6511a-3, hsa-mir-6511a-4, hsa-mir-6511b-1, hsa-mir-6511b-2, hsa-mir-6512, hsa-mir-6513, hsa-mir-6514, hsa-mir-6515, hsa-mir-6516, hsa-mir-6529, hsa-mir-653, hsa-mir-656,
hsa-mir-657, hsa-mir-658, hsa-mir-660, hsa-mir-661, hsa-mir-663a, hsa-mir-664a, hsa-mir-664b, hsa-mir-670, hsa-mir-671, hsa-mir-6716, hsa-mir-6718, hsa-mir-6721, hsa-mir-6726, hsa-mir-6728, hsa-mir-6729, hsa-mir-6730, hsa-mir-6731, hsa-mir-6732, hsa-mir-6734, hsa-mir-6736, hsa-mir-6737, hsa-mir-6738, hsa-mir-6739, hsa-mir-6740, hsa-mir-6741,
hsa-mir-6742, hsa-mir-6743, hsa-mir-6744, hsa-mir-6745, hsa-mir-6746, hsa-mir-6747, hsa-mir-6748, hsa-mir-6749, hsa-mir-675, hsa-mir-6750, hsa-mir-6751, hsa-mir-6752, hsa-mir-6753, hsa-mir-6754, hsa-mir-6755, hsa-mir-6756, hsa-mir-6757, hsa-mir-6758, hsa-mir-6759, hsa-mir-6760, hsa-mir-6761, hsa-mir-6762, hsa-mir-6763, hsa-mir-6765, hsa-mir-6767,
hsa-mir-6769a, hsa-mir-6769b, hsa-mir-6770-1, hsa-mir-6770-2, hsa-mir-6770-3, hsa-mir-6771, hsa-mir-6772, hsa-mir-6773, hsa-mir-6774, hsa-mir-6775, hsa-mir-6778, hsa-mir-6779, hsa-mir-6780a, hsa-mir-6780b, hsa-mir-6781, hsa-mir-6782, hsa-mir-6783, hsa-mir-6784, hsa-mir-6785, hsa-mir-6786, hsa-mir-6787, hsa-mir-6789, hsa-mir-6790, hsa-mir-6791, hsa-mir-6792,
hsa-mir-6793, hsa-mir-6794, hsa-mir-6796, hsa-mir-6797, hsa-mir-6798, hsa-mir-6799, hsa-mir-6800, hsa-mir-6805, hsa-mir-6806, hsa-mir-6807, hsa-mir-6808, hsa-mir-6809, hsa-mir-6810, hsa-mir-6811, hsa-mir-6813, hsa-mir-6814, hsa-mir-6815, hsa-mir-6816, hsa-mir-6817, hsa-mir-6818, hsa-mir-6819, hsa-mir-6820, hsa-mir-6822, hsa-mir-6823, hsa-mir-6824,
hsa-mir-6825, hsa-mir-6826, hsa-mir-6827, hsa-mir-6828, hsa-mir-6829, hsa-mir-6830, hsa-mir-6831, hsa-mir-6835, hsa-mir-6836, hsa-mir-6837, hsa-mir-6838, hsa-mir-6840, hsa-mir-6841, hsa-mir-6842, hsa-mir-6843, hsa-mir-6844, hsa-mir-6845, hsa-mir-6846, hsa-mir-6847, hsa-mir-6848, hsa-mir-6849, hsa-mir-6850, hsa-mir-6852, hsa-mir-6853, hsa-mir-6854,
hsa-mir-6855, hsa-mir-6856, hsa-mir-6858, hsa-mir-6859-1, hsa-mir-6859-3, hsa-mir-6860, hsa-mir-6862-1, hsa-mir-6862-2, hsa-mir-6864, hsa-mir-6865, hsa-mir-6866, hsa-mir-6867, hsa-mir-6868, hsa-mir-6869, hsa-mir-6870, hsa-mir-6871, hsa-mir-6872, hsa-mir-6874, hsa-mir-6875, hsa-mir-6876, hsa-mir-6877, hsa-mir-6878, hsa-mir-6879, hsa-mir-6880, hsa-mir-6881,
hsa-mir-6882, hsa-mir-6883, hsa-mir-6884, hsa-mir-6885, hsa-mir-6886, hsa-mir-6887, hsa-mir-6888, hsa-mir-6889, hsa-mir-6891, hsa-mir-6892, hsa-mir-6893, hsa-mir-7-1, hsa-mir-7-2, hsa-mir-7-3, hsa-mir-708, hsa-mir-7107, hsa-mir-7108, hsa-mir-7109, hsa-mir-711, hsa-mir-7110, hsa-mir-7111, hsa-mir-7112, hsa-mir-7114, hsa-mir-7150, hsa-mir-7151,
hsa-mir-7152, hsa-mir-7153, hsa-mir-7154, hsa-mir-7155, hsa-mir-7156, hsa-mir-7157, hsa-mir-7158, hsa-mir-7161, hsa-mir-718, hsa-mir-759, hsa-mir-760, hsa-mir-761, hsa-mir-762, hsa-mir-764, hsa-mir-765, hsa-mir-766, hsa-mir-769, hsa-mir-770, hsa-mir-7704, hsa-mir-7705, hsa-mir-7843, hsa-mir-7844, hsa-mir-7845, hsa-mir-7846, hsa-mir-7847,
hsa-mir-7850, hsa-mir-7852, hsa-mir-7853, hsa-mir-7854, hsa-mir-7855, hsa-mir-7973-2, hsa-mir-7974, hsa-mir-7976, hsa-mir-7977, hsa-mir-7978, hsa-mir-8052, hsa-mir-8055, hsa-mir-8057, hsa-mir-8058, hsa-mir-8063, hsa-mir-8064, hsa-mir-8066, hsa-mir-8067, hsa-mir-8070, hsa-mir-8071-1, hsa-mir-8071-2, hsa-mir-8072, hsa-mir-8075, hsa-mir-8077, hsa-mir-8078,
hsa-mir-8082, hsa-mir-8086, hsa-mir-8089, hsa-mir-873, hsa-mir-874, hsa-mir-876, hsa-mir-877, hsa-mir-885, hsa-mir-887, hsa-mir-9-1, hsa-mir-9-2, hsa-mir-9-3, hsa-mir-921, hsa-mir-922, hsa-mir-92a-1, hsa-mir-92b, hsa-mir-933, hsa-mir-937, hsa-mir-938, hsa-mir-939, hsa-mir-941-1, hsa-mir-941-2, hsa-mir-941-3, hsa-mir-941-4, hsa-mir-941-5,
hsa-mir-942, hsa-mir-943, hsa-mir-944, hsa-mir-95, hsa-mir-96, hsa-mir-9718, hsa-mir-98, hsa-mir-9851, hsa-mir-9898, hsa-mir-9899, hsa-mir-9900, hsa-mir-9986, hsa-mir-99a

microRNA set: CTCF
